GO term: regulation of cell-cell adhesion involved in gastrulation
Species: Xenopus laevis
Database: Gene Ontology annotations
Description: Any process that modulates the frequency, rate, or extent of attachment of a cell to another cell affecting gastrulation.
Identifier: GO:0070587
Parent terms: is a regulation of cell-cell adhesion
Regulates: regulates cell-cell adhesion involved in gastrulation
Aspect: biological process
Evidence codes: IDA direct assay

Genes annotated directly (1):
- popdc1.L (popeye domain cAMP effector 1 L homeolog): acts upstream of or within, IDA PMID:20057356
